PSME3IP1 (Homo sapiens): relations recorded in MSigDB transcription factor motif sets

PSME3IP1 has its expression controlled by ARNT; EGR1; EGR4; ELK1; GABPA; GABPB2; HNF4A; IL10; LEF1; MAX; MEIS1; MYC; SREBF1; STAT4; TGIF1; ZIC1.